iModulon: TurA-2 iModulon
Species: Pseudomonas putida KT2440
Database: iModulonDB, dataset precise321
Regulator: TurA
Function: Chaeperone
Category: Translation
Overlap with the known regulon: precision 56%, recall 2%
Method: independent component analysis of an RNA expression compendium
Expression variance explained: 1.11%

Member genes:
- groS (PP_1360): 10 kDa chaperonin [Post-translational modification, protein turnover, and chaperones]
- groL (PP_1361): 60 kDa chaperonin [Post-translational modification, protein turnover, and chaperones]
- lon-I (PP_1443): DNA-binding, ATP-dependent protease [Post-translational modification, protein turnover, and chaperones]
- ibpA (PP_1982): small heat shock protein IbpA [Post-translational modification, protein turnover, and chaperones]
- htpG (PP_4179): Chaperone protein HtpG [Post-translational modification, protein turnover, and chaperones]
- dnaK (PP_4727): Chaperone protein DnaK [Post-translational modification, protein turnover, and chaperones]
- grpE (PP_4728): Protein GrpE [Post-translational modification, protein turnover, and chaperones]
- hslV (PP_5000): peptidase component of the ATP-dependent HslVU protease [Post-translational modification, protein turnover, and chaperones]
- hslU (PP_5001): protease HslVU, ATPase component [Post-translational modification, protein turnover, and chaperones]
